SF3B1
Homo sapiens, Harmonizome dataset NURSA Protein-Protein Interactions

splicing factor 3b, subunit 1, 155kDa. This gene encodes subunit 1 of the splicing factor 3b protein complex. Splicing factor 3b, together with splicing factor 3a and a 12S RNA unit, forms the U2 small nuclear ribonucleoproteins complex (U2 snRNP). The splicing factor 3b/3a complex binds pre-mRNA upstream of the intron's branch site in a sequence independent manner and may anchor the U2 snRNP to the pre-mRNA. Splicing factor 3b is also a component of the minor U12-type spliceosome. The carboxy-terminal two-thirds of subunit 1 have 22 non-identical, tandem HEAT repeats that form rod-like, helical structures. Alternative splicing results in multiple transcript variants encoding different isoforms. [provided by RefSeq, Jul 2008] (NCBI Entrez Gene Database, 23451)

Link: http://www.ncbi.nlm.nih.gov/gene/23451
Set type: interacting protein
Association: protein-protein associations by co-occurrence of proteins in complexes recovered using IP-MS
Measurement: protein complex by immuno-precipitation followed by mass spectrometry

Genes (4):
- SNRPA1 (small nuclear ribonucleoprotein polypeptide A')
- SF3A3 (splicing factor 3a subunit 3)
- SF3B2 (splicing factor 3b subunit 2)
- SF3A1 (splicing factor 3a subunit 1)
